Organism: Canis lupus familiaris
Source: Gene Ontology annotations
Aspect: molecular function
Evidence codes: IBA biological aspect of ancestor; IEA electronic annotation; ISS sequence or structural similarity

Genes annotated directly (1):
- TP53 (tumor protein p53): enables, ISS

Genes annotated directly: enables, IEA (23):
CGAS, NUP98, CEP112, PDZD8, MAVS, NLRP1, NUP153, HNRNPA2B1, TOP1, LGALS3, MSI1, EZH1, CARD8, NLRP6, CAPRIN1, PGLYRP2, WNK1, NCK1, NFE2L2, SOS1, CCNT1, ALKBH5, SHISA5

Genes annotated directly: enables, IBA (7):
- CDCA2 (cell division cycle associated 2)
- MKI67 (marker of proliferation Ki-67)
- EDC3 (enhancer of mRNA decapping 3)
- MYOZ2 (myozenin 2)
- MYOZ3 (myozenin 3)
- SURF6 (surfeit 6)
- A0A8I3Q0X3

Genes annotated directly: enables, IBA; IEA (4):
- G3BP2 (G3BP stress granule assembly factor 2)
- LIAT1 (ligand of ATE1)
- PRNP (prion protein)
- SPATA18 (spermatogenesis associated 18)

GO term: molecular condensate scaffold activity
Binding and bringing together two or more macromolecules in contact, permitting those molecules to organize as a molecular condensate.
Identifier: GO:0140693
Synonyms: phase separation nucleation activity; phase separation nucleator activity
Parent terms: is a protein-macromolecule adaptor activity
